Organism: Caenorhabditis elegans
Source: Alliance of Genome Resources disease annotations
Evidence codes: IEA electronic annotation

Associated genes (1):
- gspd-1 (Glucose-6-phosphate 1-dehydrogenase): marker via orthology, IEA based on G6pd (Rno)

Further genes annotated to more specific terms (11):
wht-4 D2030.2 gst-10 wht-2 K07A3.3 wht-5 gst-23 T25B9.1 wht-1 fecl-1 wht-7

Disease: acute porphyria
A porphyria that has symptom abdominal pain, has symptom neuropathy, has symptom autonomic instability and has symptom psychosis.
Identifier: DOID:3133
Synonyms: acute porphyrias; hepatic porphyria
Parent terms: is a porphyria
Child terms with annotated genes: erythropoietic protoporphyria (9); porphyria cutanea tarda (2)
